# glycolipid biosynthetic process (GO:0009247)

Organism: Drosophila melanogaster
Source: FlyEnrichr library GO Biological Process GeneRIF Predicted zscore
Set type: genes predicted for the term from their co-expression with genes already linked to it

Genes (69):
ACC, Acsl, Aldh, Amph, anchor, apolpp, Apoltp, Arr2, bdl, beta-Spec, Cds, CLIP-190, crc, cry, Culd, speck, Desat1, Dif, drpr, dsb, eas, Esyt2, foxo, Gk1, gzl,
Idh, if, Indy, Iris, Irk2, Itpr, jar, Lpin, LpR1, lqf, ltl, Men, Mfe2, mino, modSP, mxt, Ncc69, nec, Nep4, ninaB, ninaC, norpA, Oda, Pdh, PGRP-LC,
PKD, Pkn, Rh5, rhea, Rim2, SLC22A, SPE, stmA, Synd, t, Tps1, Treh, trp, tsl, unc-104, Wdr62, whd, wit, wnd
